# abnormal microglial cell activation

Organism: Mus musculus
Source: Mouse Genome Informatics, Mammalian Phenotype annotations of single-gene genotypes

any anomaly in change in morphology and behavior of a microglial cell resulting from exposure to a cytokine, chemokine, cellular ligand, or soluble factor, during the maturation to the fully active phagocytic form

Genes whose perturbation gives this phenotype (7):
- Ppt1 (palmitoyl-protein thioesterase 1): Ppt1<tm1.1Dprc>/Ppt1<tm1.1Dprc> PMID:25205113
- Man2c1 (mannosidase, alpha, class 2C, member 1): Man2c1<tm1.1Tbec>/Man2c1<tm1.1Tbec> PMID:24550399
- Gpr101 (G protein-coupled receptor 101): Gpr101<em7036Tac>/Y
- Npc1 (NPC intracellular cholesterol transporter 1): Npc1<m1N>/Npc1<m1N> PMID:26019327; Npc1<tm1.1Dso>/Npc1<tm1.1Dso> PMID:26019327
- Acsl6 (acyl-CoA synthetase long-chain family member 6): Acsl6<tm1.1Jeme>/Acsl6<tm1.1Jeme> PMID:30401738
- Mfsd2a (MFSD2 lysolipid transporter A, lysophospholipid): Mfsd2a<tm1Dls>/Mfsd2a<tm1Dls> PMID:27008858
- Il1r1 (interleukin 1 receptor, type I): Il1r1<tm1Quan>/Il1r1<tm1Quan> PMID:25698726

Further genes annotated to more specific terms (23):
Adcyap1, Vps54, Ss18l1, Cyp4v3, Neil3, Ptgdr, Pcare, Prph2, Tnfaip3, Trem2, Susd4, Prcd, Mirc40, Matr3, Cln3, Fam76b, Ccr5, Tlr2, Sarm1, Nr1h2, Ptpn6, Rsph9, Ccl3

Identifier: MP:0010762
Parent terms: is a abnormal microglial cell physiology
Child terms with annotated genes: increased microglial cell activation (17); decreased microglial cell activation (7)
